Gene set: HEC-151
Species: Homo sapiens
Database: Enrichr library DepMap WG CRISPR Screens Broad CellLines 2019
Set type: genes whose CRISPR knockout reduces the fitness of a cancer cell line
Resource: https://depmap.org/

Genes (379):
LACTB, CTU1, VSTM5, CDC42EP2, NPM3, CLPTM1, TMEM190, ZNF22, LIN52, YIPF2, SET, DET1, WDR88, OR51I2, COG6, NSUN4, CAPS, EPN3, ZGRF1, IL17D, JAG1, RBM15, MPZL1, CYB5R4, SEC24A,
RTKN, FIMP1, NDUFS1, KLF13, PALB2, PTTG1IP, FTMT, FBP1, KGD4, GNRHR, GUCA2A, TBP, ERI2, RFFL, RAD50, B3GAT2, CTBP2, MOK, SLX1A, ATP5MK, HSF5, CHST8, FIS1, BET1, SH3GLB2,
FOLH1, BRMS1, IGF2BP3, DLST, DPY30, GTF3C3, FANCM, NHEJ1, AARSD1, CEP68, CKAP2, SLC13A2, ZC3H13, COA5, MYBPC2, ALX3, NDUFAF1, SNX32, BTBD17, MT2A, ZKSCAN5, MEN1, MYB, ANKRD11, SACK1E,
TM7SF2, ABHD17A, HOXD13, DCPS, CDK12, IRX3, LBX1, ASH2L, FLRT1, TAF1A, RFX6, PCNX1, MSS51, MXRA7, KIAA1143, CTNNBIP1, EIF4EBP2, TNF, DTD2, WIPF2, NR0B2, H3C1, CST3, BICD2, DSCR4,
SLC22A11, ZNF335, PRLHR, IDH1, SNAP29, BRD2, ZDHHC7, TAF13, PCMT1, GPR137, GPR61, MDM2, PIPOX, SSB, KRTAP21-1, NFKBIB, FRAT1, SMG8, REXO2, CABP4, GPAT2, TEPSIN, RBM33, KMT5A, TNC,
HAO2, MCTP1, FBXO41, COMT, LARP1, OSBP, PDHA2, SCGB2A1, CTBP1, MARCKSL1, MPPE1, ACTR3, NCOR2, DNMT1, FAM89B, PIGO, DMRTA2, MGAT2, MRPL51, SLMAP, HCRTR1, PRPF39, TSLIG1, HEXIM1, H1-4,
CHAMP1, YPEL1, ZNF526, HHEX, HNRNPA1L2, PRR35, PPFIA4, KCNN1, SNRPB2, RIPOR3, HS6ST1, TRNP1, ESRRA, LAIR1, FAM219A, LIAS, CLPB, ARID3B, MT1X, CEP55, ARL2BP, SLC4A1AP, ZNF878, MAPK10, PLA2G12A,
SLC25A25, CUL4A, MMACHC, SLC38A11, SLC44A3, ANG, SYVN1, POMP, GOLGA8R, ZNF169, APC2, PRKCE, HSBP1, CCSAP, ANKS6, KMT2C, METTL25, MTHFD2L, KCTD10, EAF2, CSH2, BTF3, TMEM82, SLC39A1, BHLHA15,
LOXL3, WRN, NSRP1, RFK, CA5A, H2AC12, MTA2, HMGA2, C19orf38, KLF7, RAB4B, TNFRSF12A, PRAMEF2, NDUFB7, DSPP, BRMS1L, PNISR, PPP1R14B, CARD10, PRICKLE2, WDR86, PCDHB2, MACROH2A1, ARID3A, PHKG1,
PYURF, FAM181A, SPDYE1, VPS37B, ARFIP2, SCN1B, MRPS28, EIF4E2, SLC16A11, CYP2J2, VPS72, SDHAF1, ATP6V0D1, IGFBP6, PDS5A, NSMCE4A, NCOR1, TSC2, ZNF593, CENPP, VWA1, ZNF71, ARHGAP9, GPR62, RBM27,
MCRS1, LILRA5, CMTM8, BRD8, ACOT12, RPL26L1, ADNP, CIAO2A, TMEM270, TP53, PRAC1, STRN4, AMER2, PCBD2, PAX8, BLOC1S3, OTP, GPR75, PACS2, PIP5K1A, BRD1, CCDC87, DPPA5, TMEM177, RCE1,
ASF1B, TMEM38A, WDR59, SPNS1, MRPL1, ATG14, PCDHAC1, MCEE, ABHD13, TRAK1, PEX1, HSPA13, TMEM208, TTPAL, TRIM71, NEK10, ACD, TMA7, RPL13A, ZNF174, FNDC10, PSMD9, BORCS7, SRSF4, CPT1B,
OGFR, RREB1, HNF1B, FAAP20, CD82, CDH5, XPOT, PSPC1, PRODH2, SPR, OGFOD1, RAB26, TUFM, GPR108, SLC35F2, VPS4A, PGPEP1, ADAT3, TTN, ADPRS, DTX2, HPSE2, CLPS, MDM4, DDX19B,
HSPA8, TNKS, KRTAP5-2, FAM171A2, POU5F2, PTGDR, OLFM4, SNRPA, KRTAP10-1, ATPAF2, FBXW4, NDUFAF7, RAB4A, LAMTOR1, EXTL1, RLN3, DNASE2, BICDL2, CTSO, WWTR1, AIMP2, PTTG1, ZMIZ1, GPR31, RRAD,
NRG3, ACHE, ZNF24, SGCE, PAN2, AMD1, KRT34, CXCL3, OR5L2, FOXC2, RDM1, GON4L, H3C12, DDX28, DPH2, TMEM127, RYR2, ZNF710, TMED1, USP18, MEA1, CUX2, SLC4A1, RNF6, SZRD1,
PABIR1, DNAJA1, OAT, IFT57
